Organism: Canis lupus familiaris
Source: Gene Ontology annotations
Aspect: biological process
Evidence codes: IEA electronic annotation

Genes annotated directly (2):
- DGKQ (diacylglycerol kinase theta): involved in, IEA
- H6PD (hexose-6-phosphate dehydrogenase/glucose 1-dehydrogenase): involved in, IEA

GO term: regulation of cortisol biosynthetic process
Any process that modulates the frequency, rate or extent of cortisol biosynthetic process.
Identifier: GO:2000064
Synonyms: regulation of cortisol biosynthesis; regulation of cortisol formation; regulation of cortisol synthesis
Parent terms: is a regulation of ketone biosynthetic process; is a regulation of glucocorticoid biosynthetic process; is a regulation of alcohol biosynthetic process
Regulates: regulates cortisol biosynthetic process
